GO term: pyrimidine nucleotide transport
Species: Macaca mulatta
Database: Gene Ontology annotations
Description: The directed movement of a pyrimidine nucleotide, any compound consisting of a pyrimidine nucleoside esterified with (ortho)phosphate, into, out of or within a cell.
Identifier: GO:0006864
Parent terms: is a nucleotide transport
Child terms with annotated genes: pyrimidine nucleotide import into mitochondrion (1)
Aspect: biological process
Evidence codes: IEA electronic annotation

Genes annotated directly (2):
- SLC25A36 (solute carrier family 25 member 36): involved in, IEA
- SLC25A33 (solute carrier family 25 member 33): involved in, IEA
